# acetyl-CoA hydrolase activity

Organism: Xenopus laevis
Source: Gene Ontology annotations
Aspect: molecular function
Evidence codes: IEA electronic annotation

Catalysis of the reaction: acetyl-CoA + H2O = acetate + CoA + H+.

Genes annotated directly (2):
- acot12.L (acyl-CoA thioesterase 12 L homeolog): enables, IEA
- acot8.S (acyl-CoA thioesterase 8 S homeolog): enables, IEA

Identifier: GO:0003986
Parent terms: is a acyl-CoA hydrolase activity
